MT-CO2 (Homo sapiens): relations recorded in curated interaction databases

MT-CO2 interacts with ACAD9 (BioGRID) [PMID 32877691]; ACE2 (BioGRID) [PMID 36057605]; ACOT7 (BioGRID) [PMID 35008187]; ACTB (BioGRID) [PMID 31536960]; ADARB1 (BioGRID) [PMID 32433965]; AIFM1 (IntAct/BioGRID) [PMID 29568061, 34079125]; AKT1 (BioGRID) [PMID 33152664]; ANTXR1 (BioGRID) [PMID 34285210]; APOO (BioGRID) [PMID 32877691]; ASPH (BioGRID) [PMID 31536960]; ATP2B3 (BioGRID) [PMID 26344197]; ATP5F1B (BioGRID) [PMID 31536960]; ATP5F1C (BioGRID) [PMID 26344197, 31536960]; ATP5PB (BioGRID) [PMID 26344197]; B2M (IntAct) [PMID 28169297]; BCAP31 (BioGRID) [PMID 15254227]; BCKDHA (BioGRID) [PMID 31536960]; BCL2L13 (BioGRID) [PMID 31536960]; BCL6 (BioGRID) [PMID 35008187]; BRD4 (BioGRID) [PMID 32416067]; C1QBP (BioGRID) [PMID 32877691]; C8orf82 (BioGRID) [PMID 32877691]; CALCOCO2 (BioGRID) [PMID 33545068]; CALR (BioGRID) [PMID 31536960]; CANX (BioGRID) [PMID 26344197, 31536960].
MT-CO2 interacts with CCDC90B (BioGRID) [PMID 32877691]; CCNG1 (HPRD) [PMID 10194136]; CDK2 (BioGRID) [PMID 21319273]; CFTR (IntAct) [PMID 26618866, 36012204]; CLTC (BioGRID) [PMID 26344197]; CNR2 (IntAct/BioGRID) [PMID 31616248]; COA3 (IntAct/BioGRID) [PMID 23260140, 23362268, 25959673]; COA6 (BioGRID) [PMID 25959673]; CORO1C (BioGRID) [PMID 31536960]; COX14 (IntAct/BioGRID) [PMID 29568061]; COX15 (BioGRID) [PMID 32877691]; COX16 (BioGRID) [PMID 29355485]; COX20 (BioGRID) [PMID 23125284]; COX4I1 (IntAct/BioGRID/HPRD) [PMID 14607829, 19688755, 23260140, 26344197, 29568061, 31536960 and 2 more]; COX5A (IntAct/BioGRID/HPRD) [PMID 14607829, 19688755, 23260140, 31536960]; COX5B (IntAct/BioGRID) [PMID 19688755, 26344197]; COX6A1 (BioGRID) [PMID 33961781]; COX6B1 (IntAct) [PMID 19688755, 23260140]; COX6C (IntAct/BioGRID) [PMID 19688755, 23260140, 31536960]; COX7A1 (BioGRID) [PMID 33961781]; COX7A2 (IntAct/BioGRID) [PMID 19688755, 23260140, 31536960]; COX7A2L (BioGRID) [PMID 31536960]; COX7B (IntAct/BioGRID) [PMID 23260140, 31536960]; COX7C (IntAct/BioGRID) [PMID 19688755, 31536960, 33961781]; COX8A (BioGRID) [PMID 31536960].
MT-CO2 interacts with CTNNB1 (BioGRID) [PMID 31536960]; CUL3 (IntAct) [PMID 21145461]; CUL7 (BioGRID) [PMID 24711643]; CYC1 (BioGRID) [PMID 31536960]; DDOST (BioGRID) [PMID 26344197]; DDX21 (BioGRID) [PMID 30021884]; DHX9 (BioGRID) [PMID 30021884]; DIABLO (BioGRID) [PMID 32877691]; DPP4 (BioGRID) [PMID 34709727]; DTX2 (BioGRID) [PMID 35198878]; DUSP23 (BioGRID) [PMID 28675297]; ECT2 (BioGRID) [PMID 22990118]; EFTUD2 (BioGRID) [PMID 28515276]; EGFR (BioGRID/HPRD) [PMID 15282306, 19531499, 24797263]; ESR1 (IntAct/BioGRID) [PMID 31527615]; ESR2 (BioGRID) [PMID 29509190]; EZH2 (BioGRID) [PMID 36517590]; FAF2 (IntAct/BioGRID) [PMID 22119785]; FANCD2 (BioGRID) [PMID 31180492]; FN1 (IntAct/BioGRID) [PMID 19738201]; GATD3 (BioGRID) [PMID 32877691]; GFM1 (BioGRID) [PMID 32877691]; GORASP1 (BioGRID) [PMID 33961781]; GPD2 (BioGRID) [PMID 26344197]; H1-1 (BioGRID) [PMID 30021884].
MT-CO2 interacts with H1-2 (BioGRID) [PMID 30021884]; H1-4 (BioGRID) [PMID 30021884]; H1-5 (BioGRID) [PMID 30021884]; H2BC9 (BioGRID) [PMID 30021884]; H3-7 (BioGRID) [PMID 30021884]; HADHA (BioGRID) [PMID 31536960]; HADHB (BioGRID) [PMID 31536960]; HDLBP (BioGRID) [PMID 36244648]; HINT2 (BioGRID) [PMID 32877691]; HLA-B (IntAct) [PMID 17353931]; HSP90B1 (BioGRID) [PMID 26344197, 31536960]; HSPA5 (BioGRID) [PMID 36042349]; HSPB2 (IntAct/BioGRID) [PMID 26465331]; HTRA1 (IntAct) [PMID 21622153]; HTRA4 (IntAct/BioGRID) [PMID 31470122]; HTT (IntAct) [PMID 17500595]; JUN (IntAct) [PMID 25609649]; KLF16 (IntAct/BioGRID) [PMID 35140242]; KLF8 (IntAct/BioGRID) [PMID 35140242]; LGALS9 (BioGRID) [PMID 31995728]; LIG4 (BioGRID) [PMID 22990118]; LMBR1L (BioGRID) [PMID 31073040]; LONP1 (BioGRID) [PMID 32877691]; MAGT1 (BioGRID) [PMID 26344197]; MAPK6 (BioGRID) [PMID 26972000].
MT-CO2 interacts with MAPT (IntAct) [PMID 35063084]; MCU (BioGRID) [PMID 32877691]; MCUB (BioGRID) [PMID 32877691]; MCUR1 (BioGRID) [PMID 32877691]; MDH2 (BioGRID) [PMID 32877691]; METTL14 (IntAct/BioGRID) [PMID 29507755]; METTL17 (BioGRID) [PMID 32877691]; MGST3 (BioGRID) [PMID 31536960]; MMGT1 (IntAct) [PMID 26496610]; MRPL58 (IntAct/BioGRID) [PMID 20186120]; MT-CO1 (BioGRID/HPRD) [PMID 14607829, 22252130]; MT-CO3 (IntAct/HPRD) [PMID 14607829, 23260140]; MYC (BioGRID) [PMID 29467282, 36424410]; MYCN (BioGRID) [PMID 35013218]; MYL12A (BioGRID) [PMID 31536960]; NBR1 (BioGRID) [PMID 33545068]; NDUFA4 (IntAct/BioGRID) [PMID 23260140, 31536960]; NDUFA9 (BioGRID) [PMID 31536960]; NDUFS1 (BioGRID) [PMID 26344197, 31536960]; NDUFS3 (BioGRID) [PMID 31536960]; NDUFS7 (BioGRID) [PMID 31536960]; NDUFS8 (BioGRID) [PMID 31536960]; NDUFV1 (BioGRID) [PMID 31536960]; NDUFV2 (BioGRID) [PMID 26344197]; NELFCD (BioGRID) [PMID 17353931].
MT-CO2 interacts with NIPSNAP1 (BioGRID) [PMID 31536960]; NIPSNAP2 (BioGRID) [PMID 31536960]; NLGN3 (IntAct/BioGRID) [PMID 25464930]; NR2C2 (BioGRID) [PMID 30463901]; OGDH (BioGRID) [PMID 31536960]; P4HA1 (BioGRID) [PMID 31536960]; PDHA1 (BioGRID) [PMID 31536960]; PDHB (BioGRID) [PMID 31536960]; PDK1 (IntAct) [PMID 33152664]; PDPK1 (BioGRID) [PMID 33152664]; PHB1 (BioGRID) [PMID 26344197, 27025967, 31536960]; PHB2 (BioGRID) [PMID 31536960]; PINX1 (IntAct) [PMID 17353931]; PJA2 (BioGRID) [PMID 35918402]; PMAIP1 (BioGRID) [PMID 32913203]; PMPCA (BioGRID) [PMID 32877691]; PNKD (IntAct) [PMID 23260140]; POR (BioGRID) [PMID 31536960]; PPP2R1A (BioGRID) [PMID 31536960]; PRC1 (BioGRID) [PMID 31586073]; PREB (BioGRID) [PMID 31536960]; PRKN (BioGRID) [PMID 35256949, 35509820]; PSMA1 (BioGRID) [PMID 21988832]; PTPRA (BioGRID) [PMID 28675297]; PTPRN (BioGRID) [PMID 27432908].
MT-CO2 interacts with RAB1B (BioGRID) [PMID 26344197]; RAB5IF (BioGRID) [PMID 31536960]; RAD21 (BioGRID) [PMID 22145905]; RAF1 (BioGRID) [PMID 36244648]; RALB (IntAct/BioGRID) [PMID 31980649]; RHOA (IntAct/BioGRID) [PMID 31980649]; RHOBTB2 (BioGRID) [PMID 31871319]; RIDA (BioGRID) [PMID 21988832]; RIPK4 (IntAct/BioGRID) [PMID 26972000]; RMND1 (BioGRID) [PMID 32877691]; RNF4 (BioGRID) [PMID 29180619]; RPN1 (BioGRID) [PMID 26344197]; RPUSD3 (BioGRID) [PMID 32877691]; RXRB (IntAct) [PMID 26496610]; SCCPDH (BioGRID) [PMID 31536960]; SCO1 (IntAct) [PMID 23260140]; SCO2 (BioGRID) [PMID 25959673]; SDHB (BioGRID) [PMID 26344197]; SFXN1 (IntAct/BioGRID) [PMID 29568061, 34079125]; SHANK3 (IntAct/BioGRID) [PMID 21653829]; SLC11A2 (IntAct) [PMID 24448823]; SLC16A11 (IntAct) [PMID 28666119]; SLC25A12 (BioGRID) [PMID 32877691]; SLC25A13 (IntAct) [PMID 23260140]; SLC25A3 (BioGRID) [PMID 26344197].
MT-CO2 interacts with SLC25A51 (BioGRID) [PMID 32877691]; SLC38A1 (IntAct) [PMID 25561175]; SMDT1 (BioGRID) [PMID 31536960]; SOAT1 (IntAct/BioGRID) [PMID 29128334]; SSR1 (BioGRID) [PMID 26344197]; SSR4 (BioGRID) [PMID 26344197]; STOM (IntAct/BioGRID) [PMID 27173435]; SURF1 (BioGRID) [PMID 32877691]; TBRG4 (BioGRID) [PMID 32877691]; TFAM (BioGRID) [PMID 31536960]; TFEB (IntAct) [PMID 26496610]; TIPARP (BioGRID) [PMID 35439318]; TMEM41B (BioGRID) [PMID 30352685]; TMEM70 (BioGRID) [PMID 32877691]; TOMM22 (BioGRID) [PMID 31536960]; TOMM40 (BioGRID) [PMID 31536960]; TOMM5 (BioGRID) [PMID 31536960]; TRAF6 (IntAct) [PMID 17353931]; TRIM14 (BioGRID) [PMID 29053956]; TRIM28 (BioGRID) [PMID 29955894]; TRIM37 (BioGRID) [PMID 33194618]; TRIM67 (BioGRID) [PMID 36215168]; TRUB2 (BioGRID) [PMID 32877691]; UQCRC1 (BioGRID) [PMID 31536960]; UQCRC2 (BioGRID) [PMID 26344197].
MT-CO2 interacts with UQCRQ (BioGRID) [PMID 31536960]; USF1 (IntAct) [PMID 26496610]; USP11 (BioGRID) [PMID 36490346]; VCP (BioGRID) [PMID 31536960]; VDAC1 (IntAct/BioGRID) [PMID 26344197, 29128334, 31536960]; VDAC2 (BioGRID) [PMID 26344197, 31536960]; VDAC3 (BioGRID) [PMID 26344197, 31536960]; VHL (BioGRID) [PMID 35205757]; VIRMA (BioGRID) [PMID 29507755]; WWOX (BioGRID) [PMID 30619736]; YME1L1 (BioGRID) [PMID 22262461]; YWHAE (IntAct/BioGRID) [PMID 20936779]; ZC3H18 (BioGRID) [PMID 29298432]; ZNF746 (BioGRID) [PMID 25315684]; ZNF782 (BioGRID) [PMID 31536960]; ZRANB1 (BioGRID) [PMID 35944360].
MT-CO2 is affected by copper cation (IntAct) [PMID 14681455, 30030361, 30030519]; heme (IntAct) [PMID 14681455, 30030361, 30030519].
MT-CO2 is in a complex with CMC1 (CORUM) [PMID 23260140]; COA1 (CORUM) [PMID 23260140]; COA3 (CORUM) [PMID 23260140]; COX14 (CORUM) [PMID 23260140]; COX15 (CORUM) [PMID 23260140]; COX16 (CORUM) [PMID 23260140]; COX4I1 (IntAct/CORUM) [PMID 14681455, 23260140, 30030361, 30030519]; COX5A (IntAct/CORUM) [PMID 14681455, 23260140, 30030361, 30030519]; COX5B (IntAct) [PMID 14681455, 30030361, 30030519]; COX6A1 (IntAct) [PMID 14681455, 30030361, 30030519]; COX6B1 (IntAct) [PMID 14681455, 30030361, 30030519]; COX6C (IntAct/CORUM) [PMID 14681455, 23260140, 30030361, 30030519]; COX7A2 (IntAct) [PMID 14681455, 30030361, 30030519]; COX7B (IntAct) [PMID 14681455, 30030361, 30030519]; COX7C (IntAct) [PMID 14681455, 30030361, 30030519]; COX8A (IntAct) [PMID 14681455, 30030361, 30030519]; ECSIT (CORUM) [PMID 17344420]; GAPDH (CORUM) [PMID 17344420]; MT-CO1 (IntAct/CORUM) [PMID 14681455, 23260140, 30030361, 30030519]; MT-CO3 (IntAct/CORUM) [PMID 14681455, 23260140, 30030361, 30030519]; MT-ND1 (CORUM) [PMID 17344420]; NDUFA1 (CORUM) [PMID 17344420]; NDUFA4 (IntAct) [PMID 14681455, 30030361, 30030519]; NDUFAF1 (CORUM) [PMID 17344420]; SURF1 (CORUM) [PMID 23260140].
MT-CO2 is in a complex with TIMM21 (CORUM) [PMID 23260140]; TRAF6 (CORUM) [PMID 17344420].